# OLQVL(WBbt:0004437)

Organism: Caenorhabditis elegans
Source: WormEnrichr library Anatomic Associations WormBase 2018
Set type: genes associated with an anatomical structure

Genes (37):
- dyla-1 (DYnein Light chain, Axonemal p28 type)
- che-2 (WD_REPEATS_REGION domain-containing protein)
- tbb-4 (Tubulin beta-4 chain)
- osm-5 (Intraflagellar transport protein 88 homolog)
- nphp-4 (uncharacterized protein)
- goa-1 (Guanine nucleotide-binding protein G(o) subunit alpha)
- pdfr-1 (Calcitonin receptor-like protein 1)
- jbts-14 (Transmembrane protein 237 homolog)
- npr-1 (Neuropeptide receptor npr-1)
- daf-7 (Dauer larva development regulatory growth factor daf-7)
- sox-3 (Transcription factor sox-3)
- trpa-1 (Ion transport domain-containing protein;Transient receptor potential cation channel subfamily A member 1 homolog)
- C33A12.4 (TFIP11)
- pcrg-1 (Parkin coregulated gene protein homolog)
- eat-20 (Abnormal pharyngeal pumping eat-20)
- che-13 (Intraflagellar transport protein che-13)
- nphp-1 (Nephrocystin-1-like protein)
- unc-103 (Cyclic nucleotide-binding domain-containing protein;Potassium voltage-gated channel unc-103)
- ocr-4 (Ion transport domain-containing protein)
- egl-43 (Zinc finger protein egl-43)
- arl-6 (ADP-ribosylation factor-like protein 6)
- dylt-2 (Tctex1 domain-containing protein 2)
- mapk-15 (Mitogen-activated protein kinase 15)
- tyra-3 (G-protein coupled receptors family 1 profile domain-containing protein)
- eat-4 (Major facilitator superfamily (MFS) profile domain-containing protein;putative vesicular glutamate transporter eat-4)
- clc-6 (Clc-like protein)
- arl-13 (ADP-ribosylation factor-like protein 13B)
- npr-2 (G-protein coupled receptors family 1 profile domain-containing protein)
- unc-5 (Netrin receptor unc-5)
- tba-9 (Tubulin alpha chain)
- osm-9 (Ion transport domain-containing protein)
- efhc-1 (DM10 domain-containing protein)
- atat-2 (Alpha-tubulin N-acetyltransferase 2)
- dyrb-1 (Dynein light chain roadblock)
- bbs-5 (BBSome complex member bbs-5)
- tub-1 (Tubby protein homolog 1)
- dhc-3 (Dynein Heavy Chain)
